Cell type: Uhcps and immature hair cells, Neuromast
Species: Danio rerio
Database: singleCellBase
Subtypes: UHCPs and immature hair cells
Papers: Epithelial Planar Bipolarity Emerges from Notch-Mediated Asymmetric Inhibition of Emx2
Tissue: Neuromast

Markers, PMID 32109392 (2):
- atoh1a (atonal bHLH transcription factor 1a)
- dld (deltaD)
